# single-stranded DNA binding

Organism: Pseudomonas aeruginosa PAO1
Source: Gene Ontology annotations
Aspect: molecular function
Evidence codes: IBA biological aspect of ancestor; IEA electronic annotation

Binding to single-stranded DNA.

Genes annotated directly (5):
- PA4634 (hypothetical protein): enables, IEA; IBA
- recA (recombinase A): enables, IEA; IBA
- recF (DNA replication and repair protein RecF): enables, IEA
- rep (ATP-dependent DNA helicase Rep): enables, IEA
- ssb (single-stranded DNA-binding protein): enables, IEA; IBA

Further genes annotated to more specific terms (1):
- PA0021 (hypothetical protein)

Identifier: GO:0003697
Synonyms: ssDNA binding
Parent terms: is a DNA binding
Child terms with annotated genes: DNA/DNA annealing activity (1)
